TLE3
Homo sapiens, miEAA, NPInter precursor

microRNAs (5):
hsa-mir-1260b, hsa-mir-222, hsa-mir-24-1, hsa-mir-411, hsa-mir-6838
